Organism: Homo sapiens
Source: Harmonizome dataset GEO Signatures of Differentially Expressed Genes for Diseases
Set type: disease perturbation
Association: gene-disease associations by differential expression of gene following disease perturbation
Measurement: gene expression by microarray

Increased expression (300):
VPS29, RPS2, NCOR1, SYNJ2BP, NDRG1, ZNF639, WDR12, TUBGCP5, SAE1, PPP2CB, DPH2, KLHDC4, PCF11, DDX18, CKLF, NFIL3, IPO8, PUS3, TIPARP, FAM133B, CYCS, EPB41L4A, DEGS1, TXNL4A, TMEM267,
DACH1, PPP2R2D, ECD, PTH2R, BYSL, RPL7A, WWC1, GALNT3, PBX1, ITSN1, C1QBP, ST13, PTGES3, PSD3, AP1S2, RENBP, ZWINT, UBE2G2, GALM, RAB22A, PEX12, LCAT, NUS1, KLF15, SRF,
EIF4EBP1, GALC, TMEM41B, ZNF644, INTS11, TOM1, STX7, RRAGD, CMTM3, DAP3, RABEP1, RHEB, PRELID1, SMG8, PPP1R42, PABIR1, CLIP1, HAUS8, ZFPM2, CSTF3, ANKIB1, ZNF24, GPRC6A, GZMH, KIF2A,
CAMSAP1, KLKB1, ANXA3, RBM38, CREG1, BIN1, RABGGTB, ALS2, TSC22D3, MYNN, SPSB1, JMJD6, RAN, PLCE1, ARHGEF12, NOA1, CCDC86, UGP2, SFT2D1, ARPC3, ENAH, AGFG1, SRFBP1, PPAN, CYTIP,
TTC7B, COQ5, C3orf38, MED7, ZNF638, GPATCH4, SMARCB1, ABCC5, NEDD4L, CREM, CACUL1, CENPE, PTEN, ERBB4, CCL25, PRKAB1, VPS35L, MSRA, CASK, ITPRID2, SNU13, TRAM1L1, TFCP2L1, GADD45G, RPL6,
COX16, PPP4R2, UBE2J2, MSH3, PTPN9, EZH1, STX2, ARL4A, MDFIC, FNBP1, OSBPL6, C1GALT1C1, USP10, SH3RF1, DAPK2, TBCC, ATG3, INTS15, FAM50A, ZXDC, EMG1, RPL12, BTBD1, ST3GAL3, THOP1,
FZD4, FASTKD5, RDH12, WDR55, RTN3, WDFY1, RPS6KA2, TRIB1, TTC1, TERF2, KLF6, CARD19, DDIT3, YTHDF2, RPL27A, FLCN, PLEKHH1, GNA13, PCYT1A, ATP6V0C, ACTG1, UBE2K, DUSP1, SDF2, PNPT1,
SEC11A, UTP11, AMZ2, SGK1, CHL1, UBE2D2, GRPEL2, PIM3, RPL17, C2orf76, RASGRF1, CFHR1, H2AJ, ZFAND5, NFYA, SPRYD7, WIPF1, SOAT1, RPL8, TXNDC9, SARS1, NR1H3, CDC73, SLC25A30, AEN,
MRRF, FAS, IL36G, MCL1, CEBPG, TMEM131, BMPR1A, NUDT5, ERRFI1, PRND, PPP3CA, CBLL1, MMAA, MOSPD2, RPTN, KCMF1, PKP2, MED1, PRPSAP1, NUFIP1, GPN1, RAB6A, CEBPD, GCNT1, ACTR10,
RPL10, PHB1, P4HA2, UPP1, PSMD7, BST1, STAU1, NMT2, MKKS, FAM8A1, PAWR, CCT4, FERMT2, CSNK2A2, PTCD3, AMPD3, FGD4, CHKA, EIF3L, RFFL, RFC4, EIF2S2, TMEM33, CELSR3, MITF,
ZNF623, EAPP, LSM10, CHCHD4, SEPHS2, SLC10A6, NR4A2, PPIA, TBL1X, TRIM33, PGAP6, FTSJ1, ZZZ3, AEBP2, APBB2, AIMP2, PACC1, RCC1, RDH14, MCOLN1, USP16, STRN4, POLR3E, CCM2, GADD45B,
ARFGEF1, AKAP12, KLRC1, ASNS, LIN9, ARHGAP6, BRIX1, SNX1, SERPINE1, JUN, SCAF4, FSAF1, MORF4L1, NIN, MAST2, LEPR, STAM, PACS2, SNX16, EIF4ENIF1, PNPLA7, TMEM68, EBI3, TMEM135, KCNJ8

Decreased expression (300):
CHPF2, EFNA1, ECI2, VIPAS39, TXNIP, MS4A1, MCM7, RGS3, SLC25A10, WDR33, ABHD12, MYBL1, RAP1A, SLC6A9, ABHD16A, GPR85, ABCD3, GMPPA, ACAA1, MAN2B2, AGTRAP, FBXL20, THOC3, TMEM134, KLHL26,
LRPAP1, SLC25A4, THTPA, HADH, GLCE, SYNJ2, TBC1D17, NCAPH, NRM, SERTAD3, PEX2, RHOT2, HELB, TRAF5, STK10, ASAH2, TMEM216, SPG7, BNC1, EXTL2, PCLO, B3GNT1, GLI1, SLC41A3, SIL1,
NEU3, GLI2, SUV39H1, PIGK, ANLN, ERBB3, AMOTL2, SERPINA1, LPCAT3, PHLDB1, NAGLU, ELOVL5, HFE, CUL2, ST6GALNAC6, FBXO3, LEPROT, ELMO3, CHN2, BACE1, FBXW2, IL1RAPL2, NPHP1, SUGP1, STIMATE-MUSTN1,
UBLCP1, GLIS2, ACTC1, SLC25A11, SPTLC1, ANXA6, PSMF1, SH3BP5L, CACFD1, VPS39, RAB3IL1, PCDH18, EPHX1, SIAE, CD79B, STX5, LPL, ACP2, TMEM53, AKR1A1, ABCA3, ENTPD2, ACTA2, RREB1, DKK1,
UROD, SIGIRR, TAGLN2, SLC9A1, RDM1, ZBTB46, ATP13A2, LOC102723475, CD19, TMED1, GPR34, ALDOC, TMEM203, DLL4, MGST2, PDHB, CDKN2C, VPS28, OSBPL2, CPSF3, PLD3, CDK5RAP3, KATNB1, SOX4, PTER,
MAB21L1, NXN, PIGQ, PFKM, FMO1, CREB3, TERF2IP, SMPD4, LZTFL1, SIN3B, S1PR4, B4GALNT1, TM7SF3, TEAD4, RAB3D, CD27, KYAT3, BACE2, RFC2, DAP, CLEC14A, HEY2, PNPO, PPT2, NCALD,
TRIM26, NFE2L3, TRPC3, ZNF394, AK1, WIPI1, ENTPD4, GSTM4, RANBP3, TNK2, LETM1, RECQL, SOWAHA, RGS4, SPNS1, CBX4, GAB1, CFAP410, SAMD10, GRM8, DUSP22, SEPTIN6, KLF10, TMEM209, POLE2,
SLC30A1, CNOT6, SPON1, MRGPRF, NAA40, XYLT2, GRB7, RUSC1, S100A3, RBM3, CBX2, PCCB, SCARA3, IL7, CRIP1, NRARP, PPP1R3C, SLC12A9, EIF2B2, MEF2C, XAB2, CD164, ENG, ABCD1, ZDHHC12,
CEP70, ALG2, CLCN3, ACAA2, CIAPIN1, APCDD1, FLT4, RNF17, TMEM161A, FKBP10, NAA11, YIF1A, FECH, NMRK1, NUB1, FCRLA, IFT140, RASA4, SLC2A4, DVL2, ATG2A, SLC20A2, CACNA1E, RXFP2, PLD1,
RNPEPL1, KLHDC3, MPZL2, SKP2, VWA8, ACAD9, USP43, PSMC3IP, SLC34A2, DDOST, JARID2, TMED4, ACY3, CDCA7L, HES6, COL6A2, WNT5A, REV3L, DRC8, MEF2D, ATP9A, RIMKLB, CA2, ATG4D, CUL9,
MSC, CASP2, CCDC88C, FCRL1, BORCS5, INCA1, SGSH, EPB41L1, FJX1, INPP5K, ELAPOR1, PLIN5, PRKCQ, RFX1, CDK7, MED14, SH3BP1, ANTKMT, MEN1, RAD18, RNF32, HSD11B2, ZKSCAN1, RXRA, ACVR2A,
C19orf25, C5orf15, ACP1, KCNAB3, GNE, NCR1, HLA-DOA, NDST2, C1QTNF3, PHKG2, TSHZ2, ABCB9, RPRD1B, COL6A1, PCK2, CDK2, UBR3, MPHOSPH6, CD2BP2, CBR4, ESYT1, SDR42E1, DNMT3A, SLCO2A1, MPG

Set: Ventilator-associated lung injury_Lung Tissue_GSE2411
Study: GSE2411
Link: http://www.ncbi.nlm.nih.gov/geo/query/acc.cgi?acc=GSE2411
